Transcription factor: MYF5 (myogenic factor 5)
Species: Homo sapiens
Database: ChEA3 tissue library, all tissues
Content: genes co-expressed with the factor in samples of this tissue

Co-expressed genes (300):
CHRNA1, RAPSN, HSPA8P19, LRRC17, ASB5, USF1P1, PDGFC, CAV1, CTB-179I1.1, ANXA2, BNC2, VAMP5, MUSK, ACTC1, DNAJB4, MYBPH, CDH15, TRIM55, APOL5, CDH13, NNMT, ATP5MC1P4, MSTN, ADAM19, B3GALT2,
CFL2, TBX15, MYOD1, ATP2B1, HEYL, MTCO2P19, BLZF2P, MYF6, RPLP1P13, MYOG, LGALS1, HSPB3, HTRA1, AXL, RP11-301G23.1, NPTX2, ANXA5, ANKRD1, HAS1, DUSP10, HSPB2, FKBP9, RP11-686D22.7, SGCA, EPS8,
HSPB2-C11orf52, CCBE1, SSR3, WNT5A, MT1L, ADAMTS6, DOK7, SIX1, TMEM233, RP11-745A24.1, P4HA2, NGFR, NUAK1, UGCG, RBMS3, OLFML3, RP1-302G2.5, CMKLR2, PDCD1LG2, ITGA7, PALLD, PLCB4, ULBP2, COLGALT1, LYPD6,
TUBB6, SCN5A, CHRNG, FOXC2, DDAH1, MRAS, RP5-874C20.7, LIMA1, PRKAG3, LAMA2, MYMK, RP5-1147A1.1, SHISA2, GAS2L1P2, PLIN3, RP11-793H13.12, ITGA10, STARD13, ATOH8, RAP1GDS1, ADAMTSL1, P2RX6, ITGBL1, ITGB1BP2, LMO7DN,
HOXC11, DES, KLHL30, RP11-474L11.5, CHRND, CDC42EP3, PRR16, NANP, C1orf198, TNNI1, JAM3, INPP4B, RPS14P4, EIF3I, DSEL, CLIC4, TGFBI, ADARB1, ADAMTS5, ANKRD28, RPL9P16, NEXN, S100A16, RNF217, CALU,
LMO7, RP1-145M24.1, SAR1A, PRKD1, TPM2, CHRNB1, RP11-345K20.2, SPARC, FRMD6, BNIP3P25, HOXC10, EIF2B2, ANTXR1, SLFN12, CAV3, CATSPER1, SHD, EPG5, RBMS1, FBN1, ROS1, RDH5, CAV2, ASB18, CDV3,
CCDC80, ARSJ, SRPRB, OSTC, FTSJ1, CD63, TEAD1, MIOS, NF2, MYL12A, BAG2, CDK6, ABI3BP, MFAP5, HIF1A, RP1-130H16.18, PITX2, HERPUD1, METAP1, FERMT2, ZNF697, ATG12P2, ZNF410, CYB5R1, AK5,
DUSP13B, EVC2, RP1-179N16.3, FHL2, AC093616.4, PRUNE2, SUGCT, PDLIM3, SIX2, PLOD1, ANXA2P2, KRABD1, NTM, KLHL41, RWDD2B, AC144530.1, PURB, CTTN, LATS2, POPDC3, CAVIN2, CAPZA1, VEGFC, BOK, RAPH1,
NES, MYL12B, DEPDC7, SACS, SETD7, VGLL2, MOB1A, LOXL1, LTBP2, FAM24B, REEP3, RP11-438L7.3, MAMDC2, NLRP10, CAVIN4, AC004076.9, NCEH1, SEC22B, AIMP2, RP11-462D18.2, GPR153, TMEM98, HAS2, GRAMD2B, JPH2,
FAM114A1, NAV3, IRS1, MTCO1P19, TNFSF4, COL25A1, PPCDC, BIN1, MCM9, TCAF1P1, LPAR1, TSHZ3, DIPK2A, OLFML2A, EFEMP2, STC2, MTCO1P11, RRAS2, ULBP1, RP1-223H12.5, AMIGO2, RBM24, TTC24, NUDT19, RBM17P1,
TAGLN, GPX8, SPIN2A, CTD-2372A4.1, ACTR8, PTPN21, PON2, MT1E, NDUFAF1, EIF2S1, NAP1L1, TGFBR2, PTPRQ, DAOA, KRT17P5, DNAJC16, SPANXN1, CNOT9, TNNT2, CD59, ARF6, ILK, ANKRD40, CRIM1, RP11-113D6.10,
KRT17P7, RP11-80I15.1, RP11-349G13.1, TGFB2, LAMC1, TMEM108, LYPD6B, CRYBB2P1, NCOA5, BMS1P11, SNAI2, TAX1BP3, SYNPO2, RPSAP52, PFN1P11, SERPINE1, HTRA3, EIF1AD, ARPC1A, GLIPR2, DRG1, ATP1B4, ALKBH3, DLC1, SRPK3
